# O-acyl-L-carnitine transmembrane transport

Organism: Canis lupus familiaris
Source: Gene Ontology annotations
Aspect: biological process
Evidence codes: IEA electronic annotation

The process in which O-acyl-L-carnitine is transported across a membrane.

Genes annotated directly (2):
- SLC22A1 (solute carrier family 22 member 1): involved in, IEA
- SLC25A20 (solute carrier family 25 member 20): involved in, IEA

Identifier: GO:1902616
Synonyms: O-acylcarnitine transmembrane transport
Parent terms: is a quaternary ammonium group transport; is a transmembrane transport
